# Congenital dyserythropoietic anemia

Organism: Homo sapiens
Source: Enrichr library Rare Diseases AutoRIF ARCHS4 Predictions
Set type: genes associated with a disease
Resource: https://amp.pharm.mssm.edu/geneshot/

Genes (200):
A2M, ABCC1, ABCC2, ABCD1, ACIN1, ACSL1, ADH6, ADIPOR2, AGFG2, AGPAT3, AGT, AHSG, AKT1S1, ALAD, ALB, ALDH4A1, AMBP, ANAPC2, ANK1, ANXA11, AP5B1, APOA5, APOC1, APOC4-APOC2, APOH,
ARAP1, ARG1, ARHGEF11, ARHGEF2, ASGR1, ASGR2, ATXN2L, BAG6, BCL2L1, BCL3, BLVRB, BSG, C2, C3, C4A, C5, C8A, C8B, CEBPB, CERS2, CFB, CLUH, CMTR1, CPB2, CREG1,
CTDSP1, CTSA, DIAPH1, DNM2, EHBP1L1, EIF2AK1, EIF4G1, ELF4, EPB42, EPHX1, ERMAP, F11, F2, F5, F7, FAM120A, FBRS, FGA, FGB, FGG, FGL1, FLII, FMO5, FTCD, FURIN,
G6PC1, GAA, GAK, GANAB, GJB1, GRINA, GRN, GTPBP2, GUCD1, H6PD, HGD, HPD, HPN, HPR, IGF2R, IL13RA1, ILRUN, INF2, ISY1-RAB43, ITIH1, ITIH2, ITIH3, ITIH4, KEL, KHNYN,
KIAA2013, LAMP1, LASP1, LRP10, LRP5, LRRC59, MAFG, MAN2B1, MAP2K3, MAPKAPK2, MAT1A, MBL2, MED25, MGAT1, MGAT4B, MIMS2, MINK1, MOGS, MPP1, MST1, MST1P2, NCOA4, NOMO1, NOMO2, NOP9,
NPLOC4, NUCB1, OGFR, ORM1, ORM2, OSBP2, OSGIN1, P4HB, PACSIN2, PAH, PC, PCK2, PCYT2, PICALM, PIM1, PKLR, PLG, POR, PPP6R1, PROC, PRODH2, RAB35, RAB3IL1, RAB5C, RILP,
RPS6KA3, RRBP1, RXRA, SBNO2, SDF4, SEC61A1, SERPINA1, SERPIND1, SERPINF2, SLC2A2, SLC39A14, SLC39A7, SLC43A3, SLC4A2, SLC66A2, SMG5, SNTB1, SRXN1, STEAP3, STK40, STOM, STXBP2, SUPT6H, SURF4, TAL1,
TAOK2, TF, TFR2, TFRC, TGOLN2, TICAM1, TJP2, TLN1, TM9SF4, TMBIM1, TMEM127, TMEM214, TMEM63B, TNIP1, TPCN1, TRIM10, TRIM25, TSPO2, UBR4, UGGT1, UGT2B10, UPF1, VASP, WDR81, ZDHHC5
